Organism: Caenorhabditis elegans
Source: WormBase anatomy annotations

Genes expressed here (44):
- ceh-24 (Homeobox protein ceh-24): WBPaper00003015; WBPaper00050847; WBPaper00052967; 2 more | enriched, WBPaper00061340; WBPaper00065841
- ser-3 (G-protein coupled receptors family 1 profile domain-containing protein): WBPaper00028562; WBPaper00056593 | enriched, WBPaper00065841
- ser-2 (G-protein coupled receptors family 1 profile domain-containing protein;Tyramine receptor Ser-2): WBPaper00006180; WBPaper00060815
- dop-2 (Dopamine receptor 2): WBPaper00006180; WBPaper00034731; WBPaper00060815
- ceh-17 (Homeobox protein ceh-17): WBPaper00004283; WBPaper00060123 | enriched, WBPaper00061340; WBPaper00065841
- gnrr-6 (G-protein coupled receptors family 1 profile domain-containing protein): WBPaper00059841
- hlh-16 (BHLH domain-containing protein): WBPaper00039859
- unc-9 (Innexin;Innexin unc-9): WBPaper00034741 | enriched, WBPaper00061340
- cho-1 (High-affinity choline transporter 1): WBPaper00049020; WBPaper00060815 | enriched, WBPaper00065841
- lin-41 (Protein lin-41): WBPaper00061922
- cog-1 (Homeobox domain-containing protein): WBPaper00005610
- zag-1 (Zinc finger E-box-binding homeobox protein zag-1): WBPaper00055360; WBPaper00060123 | enriched, WBPaper00061340
- acr-15 (Acetylcholine receptor subunit alpha-type acr-15): WBPaper00028761 | enriched, WBPaper00065841
- octr-1 (G-protein coupled receptors family 1 profile domain-containing protein): WBPaper00056593
- ace-4 (Carboxylic ester hydrolase): WBPaper00049020
- unc-47 (Vesicular GABA transporter): WBPaper00050266 | enriched, WBPaper00065841
- glr-4 (GLutamate Receptor family (AMPA)): WBPaper00060815 | enriched, WBPaper00065841
- rig-6 (Contactin rig-6): WBPaper00033047
- goa-1 (Guanine nucleotide-binding protein G(o) subunit alpha): WBPaper00002141
- unc-7 (Innexin;Innexin unc-7): WBPaper00034741
- vab-8 (Kinesin-like protein vab-8): WBPaper00003058
- unc-93 (Putative potassium channel regulatory protein unc-93): WBPaper00006135
- ace-3 (Carboxylic ester hydrolase): WBPaper00049020
- syg-1 (Ig-like domain-containing protein;Synaptogenesis protein syg-1): WBPaper00033047
- ndc-80 (Kinetochore protein ndc-80): WBPaper00066835
- unc-42 (Homeobox protein unc-42): WBPaper00061549 | enriched, WBPaper00061340
- pdf-1 (Pigment dispersing factor homolog pdf-1): WBPaper00060815 | enriched, WBPaper00065841
- lgc-58 (Ligand-Gated ion Channel): WBPaper00015370
- ocr-2 (Ion transport domain-containing protein): WBPaper00060815
- dma-1 (LRRCT domain-containing protein): enriched, WBPaper00061340; WBPaper00065841 | uncertain, WBPaper00040470
- sro-1 (G-protein coupled receptors family 1 profile domain-containing protein): WBPaper00002314; WBPaper00060815
- sax-3 (Protein sax-3): WBPaper00002997; WBPaper00060815 | enriched, WBPaper00061340
- grk-2 (G protein-coupled receptor kinase 2): WBPaper00053144
- lgc-37 (Ligand-Gated ion Channel): WBPaper00050266 | enriched, WBPaper00065841
- ser-6 (G-protein coupled receptors family 1 profile domain-containing protein): WBPaper00044729; WBPaper00056593 | enriched, WBPaper00061340
- lgc-56 (Ligand-Gated ion Channel;Ligand-gated ion channel 50): WBPaper00060815 | enriched, WBPaper00061340; WBPaper00065841
- sup-9 (Two pore potassium channel protein sup-9): WBPaper00006135 | enriched, WBPaper00065841
- dop-3 (Dopamine receptor 3): WBPaper00034731 | enriched, WBPaper00061340; WBPaper00065841
- gab-1 (Gamma-aminobutyric acid receptor subunit beta): WBPaper00050266
- unc-29 (Acetylcholine receptor subunit beta-type unc-29): enriched, WBPaper00065841 | uncertain, WBPaper00042229
- lim-4 (LIM/homeobox protein lim-4): WBPaper00003593; WBPaper00060123 | enriched, WBPaper00061340; WBPaper00065841
- unc-103 (Cyclic nucleotide-binding domain-containing protein;Potassium voltage-gated channel unc-103): WBPaper00005799
- knl-1 (Outer kinetochore KNL1 complex subunit knl-1): WBPaper00066835
- unc-17 (Vesicular acetylcholine transporter unc-17): WBPaper00049020 | enriched, WBPaper00061340; WBPaper00065841

Genes expressed here: WBPaper00060123 (11):
ceh-41, ceh-100, ceh-88, ceh-30, ceh-89, ceh-39, ceh-74, ceh-18, ceh-38, ceh-82, ceh-21

Genes expressed here: WBPaper00060123 | enriched, WBPaper00061340 (4):
ceh-44, ceh-48, ceh-58, zfh-2

Genes expressed here: enriched, WBPaper00061340 (246):
twk-13 K08C9.5 mei-1 hot-9 cfim-2 lron-13 unc-10 tmed-13 T10B5.4 T08G11.3 C55C3.8 uig-1 trak-1 F32D1.3 T19C3.3 nssp-1 cank-26 hot-1 unc-79 mps-2 nssp-60 Y32H12A.6 T28D6.4 ubql-1 Y67A10A.7
unc-5 hinf-1 T01B4.3 K01F9.2 sbt-1 C25F6.1 C54E10.6 C25A8.5 F35H12.6 F52B10.3 Y17D7C.6 Y51F10.4 Y64G10A.7 fox-1 sto-4 F07C4.10 sdn-1 ule-2 vhp-1 efn-2 R02F2.1 unc-76 C27B7.9 F45E1.1 F28E10.1
Y54G2A.26 nsf-1 ctbp-1 idpp-10 C42D4.18 gpa-8 ugt-50 F36H1.11 nhj-1 cdr-4 C17H12.3 Y34D9A.8 lec-3 oig-5 ZK287.1 F13E9.11 C29H12.6 ZK673.5 F53H4.4 nlf-1 ccdc-149 C02F5.12 C13F10.5 Y59C2A.1 F56F10.2
B0034.7 T11F9.1 ubh-1 igcm-4 syd-1 mans-2 ben-1 C05C12.1 ngn-1 ldb-1 saeg-1 F28F9.2 unc-14 apl-1 T25B9.3 gpc-2 his-37 T02E9.5 egl-3 C31H5.5 F54E4.3 ZK353.10 F29A7.4 tag-180 fbxb-95
W03G9.9 twk-46 atf-2 C05D10.4 F39B2.3 kpc-1 dpsm-1 F46H5.2 R02D5.1 fbxa-167 Y73F8A.5 fmi-1 ubh-2 uev-1 F58H1.5 Y47D3A.20 max-1 nssp-84 C46F11.6 Y57G11C.22 W04G5.8 abts-1 ZC449.5 R07B1.11 C26D10.6
max-2 ilys-4 nrx-1 ZK813.4 pes-23 Y44E3A.1 srsx-27 clr-1 Y54E10BL.3 casy-1 srg-48 lron-9 mig-10 T26E3.10 mdl-1 unc-24 F16F9.1 parg-2 acy-1 bkip-1 dhs-19 dip-2 istr-1 E02A10.3 F54B3.4
Y47H10A.4 crim-1 glb-18 tppp-1 arrd-17 pigx-1 B0491.6 sol-2 end-3 T19D12.9 gpa-9 plst-1 glb-33 trpa-2 lin-10 F38B2.4 tag-68 unc-40 W05E10.2 gsa-1 C16D9.6 ncs-2 C14C10.1 shc-2 F09B9.5
eat-16 ric-19 clec-67 flp-27 calf-1 his-41 soc-1 C35C5.10 F14B6.2 mbl-1 fbxb-117 tbc-7 ugt-2 acs-20 C13F10.1 B0041.11 B0228.1 cmd-1 M163.11 tba-1 mab-20 cest-19 slo-2 jnk-1 unc-57
ZC487.1 unc-69 tsp-20 nmtn-1 ric-4 srw-43 cfz-2 clec-80 F20D6.8 unc-41 F08F3.4 Y58A7A.1 C02F5.10 hil-7 ZC449.4 hmg-11 F10E7.9 M163.8 K08E7.6 rhgf-1 rga-9 unc-115 F15G9.1 fkb-8 mkk-4
pfn-1 D2007.2 C15C8.5 T06F4.1 gpr-158 R07E3.7 ZK673.11 eva-1 lfi-1 pcdr-1 npr-9 F07A5.4 jkk-1 T19D12.6 cal-2 T07F8.1 plx-2 ftt-2 pod-1 rabi-1 ser-4

Genes expressed here: enriched, WBPaper00061340; WBPaper00065841 (38):
- acc-4 (Acetylcholine-gated ion channel acc-4;Ligand-Gated ion Channel)
- C39F7.1 (HET domain-containing protein;uncharacterized protein)
- C45G9.8 (uncharacterized protein)
- cdka-1 (Cyclin-dependent kinase 5 activator 1)
- del-1 (Amiloride-sensitive sodium channel subunit alpha;Degenerin del-1)
- F26E4.3 (putative peptidase C1-like protein F26E4.3)
- F29B9.12 (uncharacterized protein)
- F32B5.2 (Glycoprotein)
- F46B6.2 (uncharacterized protein)
- F59F5.5 (uncharacterized protein)
- glb-32 (Globin domain-containing protein)
- gplb-1 (Glycoprotein hormone subunit beta domain-containing protein)
- hum-5 (Unconventional myosin-Id)
- iglr-1 (Ig-like domain-containing protein)
- jip-1 (JNK-interacting protein 1;PID domain-containing protein)
- K09F6.13 (Nuclear receptor domain-containing protein)
- K10C9.1 (Neuropeptide-Like Protein)
- lgc-47 (Ligand-gated ion channel 50)
- lron-5 (LRRCT domain-containing protein)
- magu-3 (Guanylate kinase-like domain-containing protein)
- marc-4 (RING-CH-type domain-containing protein)
- msa-1 (uncharacterized protein)
- nlp-53 (Neuropeptide-Like Protein)
- nlp-59 (Neuropeptide-Like Protein)
- nssp-23 (uncharacterized protein)
- nssp-40 (Protein quiver)
- sem-4 (Spalt-like protein sem-4)
- sng-1 (Synaptogyrin homolog 1)
- T10D4.15 (CW domain-containing protein)
- trp-1 (Transient receptor ion channel domain-containing protein;Transient-receptor-potential-like protein)
- twk-29 (Potassium channel domain-containing protein)
- twk-43 (Potassium channel domain-containing protein)
- twk-49 (Potassium channel domain-containing protein)
- unc-104 (Kinesin-like protein unc-104)
- W05H12.1 (Activin_recp domain-containing protein)
- Y41D4B.24 (G-protein coupled receptors family 1 profile domain-containing protein)
- Y73B6BL.270 (uncharacterized protein)
- ZK265.7 (NAM-associated domain-containing protein)

Genes expressed here: enriched, WBPaper00065841 (146):
- C44H4.6 (Protein kinase domain-containing protein)
- F15B9.8 (Beta/gamma crystallin 'Greek key' domain-containing protein)
- acs-1 (Medium-chain acyl-CoA ligase ACSF2, mitochondrial)
- npr-13 (G-protein coupled receptors family 1 profile domain-containing protein;G_PROTEIN_RECEP_F1_2 domain-containing protein)
- K09F6.10 (DNA-directed DNA polymerase)
- ugt-65 (NADH dehydrogenase subunit 1;UDP-glucuronosyltransferase)
- unc-77 (Sodium leak channel NALCN)
- ZK1073.2 (uncharacterized protein)
- F36G3.3 (LITAF domain-containing protein)
- F17E9.19 (pseudo)
- H03E18.2 (MARVEL domain-containing protein)
- seb-3 (G_PROTEIN_RECEP_F2_4 domain-containing protein)
- dlc-2 (putative dynein light chain 2, cytoplasmic)
- acr-16 (Acetylcholine receptor subunit alpha-type acr-16)
- ddo-3 (D-aspartate oxidase 3)
- K02E10.5 (CKLF-like MARVEL transmembrane domain containing 6)
- F55C12.4 (uncharacterized protein)
- C05D9.7 (uncharacterized protein)
- gmeb-2 (SAND domain-containing protein)
- trp-2 (Transient receptor ion channel domain-containing protein)
- H43I07.4 (uncharacterized protein)
- ZK849.1 (PDZ domain-containing protein)
- W05E10.5 (GATA zinc finger domain-containing protein 14-like)
- nlp-15 (Neuropeptide-Like Protein)
- K07D4.5 (S-protein homolog)
- gei-18 (GEX Interacting protein)
- M02F4.9 (pseudo)
- mks-1 (MecKel-Gruber Syndrome (MKS) homolog)
- clp-4 (Calpain clp-4)
- R12G8.1 (Phorbol-ester/DAG-type domain-containing protein)
- nlp-9 (Neuropeptide-Like Protein)
- npr-21 (G-protein coupled receptors family 1 profile domain-containing protein)
- R02E12.12 (RING-type domain-containing protein)
- slc-17.5 (Major facilitator superfamily (MFS) profile domain-containing protein)
- best-26 (Bestrophin homolog 26)
- K09H11.6 (MARVEL domain-containing protein)
- frpr-8 (G-protein coupled receptors family 1 profile domain-containing protein)
- W01B11.1 (uncharacterized protein)
- srab-4 (Serpentine Receptor, class AB (Class A-like))
- D1081.4 (GTP-binding protein)
- zyx-1 (Zyxin)
- C01G5.25 (uncharacterized protein)
- mnr-1 (Menorin)
- ltah-1.2 (Peptidase M1 leukotriene A4 hydrolase/aminopeptidase C-terminal domain-containing protein)
- srg-51 (Serpentine receptor class gamma)
- ctn-1 (Alpha-catulin)
- nhr-112 (Nuclear receptor domain-containing protein)
- clh-2 (Chloride channel protein)
- frm-5.1 (FERM domain (Protein4.1-ezrin-radixin-moesin) family;Protein kinase domain-containing protein)
- K01A6.6 (G_PROTEIN_RECEP_F1_2 domain-containing protein)
- spe-9 (Sperm transmembrane protein 9)
- lido-12 (LIn-8 Domain containing)
- F32B4.5 (KCTD8/12/16 H1 domain-containing protein)
- arrd-26 (Arrestin C-terminal-like domain-containing protein)
- lido-8 (LIn-8 Domain containing)
- ttr-30 (TransThyretin-Related family domain)
- nra-1 (Nicotinic receptor-associated protein 1)
- cpx-1 (Putative complexin-1)
- nep-2 (Neprilysin-2)
- C03H5.4 (Phospholipase A2)
- W04C9.8 (ncRNA)
- zig-2 (Zwei Ig domain protein zig-2)
- snn-1 (ATP-grasp domain-containing protein)
- F22B7.1 (uncharacterized protein)
- twk-12 (TWiK family of potassium channels protein 12)
- T03G11.10 (DUF19 domain-containing protein)
- sphr-1 (G-protein coupled receptors family 1 profile domain-containing protein)
- Y43D4A.5 (Flocculation protein FLO11-like)
- lge-1 (Glycosyltransferase-like protein LARGE)
- enu-3.1 (ENhancer of Uncoordination)
- nhr-275 (Nuclear Hormone Receptor family)
- prk-1 (Serine/threonine-protein kinase 1)
- glna-2 (Putative glutaminase 2;glutaminase)
- C50C3.5 (putative calcium-binding protein C50C3.5)
- Y53F4B.12 (Amino acid permease/ SLC12A domain-containing protein)
- C50C3.12 (uncharacterized protein)
- lgc-53 (Neur_chan_memb domain-containing protein)
- F55D12.5 (Activin_recp domain-containing protein;Serine/threonine-protein kinase kinx)
- nssp-30 (AAI domain-containing protein)
- flp-9 (KPSFVRF-amide 2)
- Y52B11A.4 (GTP-binding protein GEM)
- twk-2 (Potassium channel domain-containing protein)
- T01C1.4 (Ovule protein)
- aqp-7 (Aquaporin-9)
- mrck-1 (Serine/threonine-protein kinase mrck-1;non-specific serine/threonine protein kinase)
- rskd-1 (PX domain-containing protein)
- lido-9 (Alcohol dehydrogenase transcription factor myb/sant-like protein)
- gopc-1 (Golgi-associated PDZ and coiled-coil motif-containing protein)
- col-163 (Col_cuticle_N domain-containing protein)
- hpo-38 (DUF19 domain-containing protein)
- pgp-2 (ABC-type xenobiotic transporter)
- nssp-15 (uncharacterized protein)
- dmsr-4 (G-protein coupled receptors family 1 profile domain-containing protein)
- mig-1 (Frizzled-4)
- spe-47 (Major sperm protein)
- Y46H3C.6 (pseudo)
- chaf-1 (Chromatin assembly factor 1 subunit A dimerization domain-containing protein)
- svop-1 (Putative transporter svop-1)
- Y48C3A.5 (Serine-rich adhesin for platelets;uncharacterized protein)
- mfsd-6 (Major facilitator superfamily associated domain-containing protein)
- npr-12 (G-protein coupled receptors family 1 profile domain-containing protein)
- twk-26 (Potassium channel domain-containing protein)
- Y73B6BL.14 (DNA ligase ATP-dependent N-terminal domain-containing protein)
- K01A11.1 (Spaetzle domain-containing protein)
- syx-3 (Putative syntaxin-3)
- nanp-1 (Phosphoglycolate phosphatase)
- ksr-2 (Kinase suppressor of Ras B)
- cah-6 (Carbonic anhydrase)
- cle-1 (Collagen alpha-1(XVIII) chain;Endostatin domain-containing protein;Fibronectin type-III domain-containing protein)
- R02E12.4 (Tektin)
- nssp-35 (Activin_recp domain-containing protein)
- cha-1 (Choline O-acetyltransferase)
- F13C5.5 (uncharacterized protein)
- C04E6.12 (TIL domain-containing protein)
- tkr-3 (G-protein coupled receptors family 1 profile domain-containing protein)
- T19C4.5 (GLOBIN domain-containing protein)
- lev-8 (AcetylCholine Receptor)
- F11C1.4 (Lipid droplet-associated hydrolase)
- F40A3.4 (Envelope glycoprotein N)
- R04B3.3 (MAM domain-containing protein)
- lgc-38 (Gamma-aminobutyric acid receptor subunit beta)
- dyrb-1 (Dynein light chain roadblock)
- F54B3.2 (uncharacterized protein)
- mig-39 (HAT C-terminal dimerization domain-containing protein;Zinc finger BED domain-containing protein 39)
- slo-1 (BK channel;Calcium-activated potassium channel slo-1)
- Y73B6BL.288 (RRM domain-containing protein)
- Y54G2A.21 (pseudo)
- F38G1.3 (Protein quiver)
- Y76B12C.9 (NUP50 domain-containing protein)
- C18E3.3 (ULP_PROTEASE domain-containing protein)
- rol-8 (Cuticle collagen 6)
- F20A1.2 (G-protein coupled receptors family 1 profile domain-containing protein)
- rrc-1 (GTPase-activating protein rrc-1)
- pxn-1 (Peroxidasin homolog pxn-1)
- nlp-18 (Neuropeptide-Like Protein)
- lido-11 (LIn-8 Domain containing)
- unc-31 (Calcium-dependent secretion activator)
- flp-14 (KHEYLRF-amide 4)
- nssp-33 (DUF19 domain-containing protein)
- his-70 (Histone H3.3-like type 1)
- W05G11.8 (ncRNA)
- K09F6.9 (Major sperm protein)
- sue-1 (C2 domain-containing protein)
- lgc-46 (putative ligand-gated ion channel 46)
- frpr-17 (G-protein coupled receptors family 1 profile domain-containing protein)
- fbxa-93 (pseudo)

Structure: SIADL
Receives a few synapses in the ring, has a posteriorly directed process that runs sublaterally
Identifier: WBbt:0004989
Parent terms: is a SIA; is a head neuron; is a embryonic cell; part of ventral ganglion (ant)
